Organism: Homo sapiens
Source: Harmonizome dataset TISSUES Text-mining Tissue Protein Expression Evidence Scores
Set type: tissue
Association: protein-tissue associations from automated text-mining of biomedical literature
Measurement: association by text-mining

Genes (725):
KDR, TMED4, CSDE1, COPS6, CDH5, FGF2, FLT1, AFTPH, PPP2R3C, SELE, PLG, PHF5A, ICAM1, MMP2, CASP3, NUS1, TMEM70, MOAP1, COL18A1, VCAM1, HJURP, ITGA4, SEBOX, DNAJA4, OLR1,
VWF, F2R, NFKBIA, MMP9, ANGPT1, CADM1, NOS3, PROCR, JUN, PTGS2, IL6, ANGPT2, RASIP1, PLAU, ITGAM, MAPK3, DECR1, ITGB1BP1, TFPI, TNF, TCIM, PSMC3, MBTPS1, FGF1, HIF1A,
F3, GOPC, BAX, NOX4, CENPA, TMED10, SELL, ALB, HMOX1, CHORDC1, AAMP, ETHE1, SRC, F8, HNRNPH1, MAPK8, CNDP2, MTOR, RAC1, RAC3, CAT, CD34, COL8A1, IL1B, TP53,
DDAH2, CAV1, HMGB1, NRP1, CXCL12, THBD, TIMP2, TIMP1, THBS1, CD44, MMP1, MAEA, TGFB1, PXN, ATP5PF, STAT3, SCARB1, NACA, COL8A2, ECE1, F10, MMP14, PDGFB, PPARG, CASP9,
CD36, ANXA2, GJA4, VCL, SNN, DNM1, DDX5, MAPK14, APOE, CASP8, EOLA2, RENBP, ITGB2, TLR4, C5AR1, ERAP1, F12, ENG, RPS6KB1, CDC42, ATIC, RAPGEF3, CCND1, VEGFA, EGFL7,
SERPINE2, COL4A2, INS, RELA, PARP1, CD40LG, DDAH1, GLB1, TIE1, CXCR2, KRIT1, CD55, GJA1, GPX1, SELPLG, EGR1, GPX4, PTGS1, SERPINC1, FAU, ADM, DLL4, PPARA, EIF2AK3, VEGFC,
TNFRSF1A, GPX5, MPO, CXCL10, ITGA2B, ESAM, BRMS1, HSP90AA1, S1PR1, ETS1, GCH1, BRMS1L, TSPO, PLAT, DKK2, FGFR1, CYBA, PF4, LPA, RYK, XCL1, OCLN, IL4, ATR, ITGAV,
F2, PLA2G1B, CD40, F7, FN1, CX3CL1, CCN2, HMGCR, ROBO4, PGF, NFE2L2, CEACAM3, ESR1, AGER, HSPD1, ITGB3, GAPDH, DNAJA1, CDKN1A, KLRC3, KITLG, CXCL8, PTGIS, METAP2, TJP1,
ADAMTS1, PTGIR, IGF1, HGF, ITGA1, BCL2, ITGB1, BCL2L1, IL1A, CXCR1, RASGEF1C, PRTN3, PSMC6, HBEGF, ESM1, ITGB4, SLC29A1, REL, ST8SIA2, ANXA5, APOH, PNMA1, ANG, CXCL5, LDLR,
CRP, SPHK1, C1QBP, SERPINE1, SOD2, PRCP, CDK2, LGALS9, LOXL1, ALPL, METAP1, NOS2, ITGA5, NR1I2, ALPG, ALPP, ELANE, FANCL, PLA2G4A, AGTR1, PCLAF, VASP, TLR2, LIPG, MANEA,
THSD7A, CEACAM1, DNTT, HRAS, COX5A, HOXB2, CDK4, TEK, CSF2, SLC7A1, PCDH8, PDE9A, IKBKB, TERT, CXCL16, PTAFR, KRT1, CD4, HSPA4, PPARD, F2RL1, ID1, EGFR, PIGF, TSPAN17,
CLDN5, ILK, HRG, ACTB, ANGPT4, BECN1, NOTCH1, KNDC1, APP, JAK2, BIRC5, RRM1, PTPN11, CCN1, TNFSF15, TFPI2, OSM, COX17, ITGAL, SELP, PDGFC, TXN, CREB1, KL, RORA,
MYLK, ACTG1, MCAM, FOS, ACE, HBA1, ZC3H12A, SP1, NAMPT, HDAC9, ITGA2, PKN3, ATF3, P2RY2, STMN1, KNG1, NT5E, STX2, HBA2, NBPF8, RBMS1, CX3CR1, TF, CREG1, STK11,
MMP7, ANPEP, SRRM1, IGHV3-30, TXNDC17, ROBO1, TBXAS1, MET, RTN4R, EFNB2, CCR2, STAT1, TNFRSF1B, EDN1, CTSG, CCL5, TNFSF10, ADAMTS13, UTS2, IL33, IFI16, IGLV7-43, KLKB1, PROM1, CCL13,
EFNA1, TUBA1A, NFKBIB, THBS2, AKT1, CA4, ASS1, ATF2, CALM3, CALM2, CALM1, IL3, ZHX2, SLC7A2, NFKBIE, XIAP, CXCR4, BSG, ADAM15, STX1A, CDH13, ADAM17, TGFB2, RHOB, HDAC7,
RB1, PDZD4, STC1, RAB8A, PI3, MAP2K1, ACVRL1, SERPINB1, ABCA6, RETN, APLNR, PTPN3, NPR1, PLEC, CNMD, FOXO1, TMSB4X, HPSE, CD151, IFNA1, MMP3, ESR2, UCP2, NUCLEOLIN, TCN2,
ERN1, SDC4, CEACAM8, NOX1, CXCL3, C1S, NPPC, CYSLTR2, CALCRL, TSPAN15, RNASE4, TSPAN14, CD59, ATG13, GUCY2C, ATF4, TXNIP, BIRC2, PDE4A, ZNF83, IRS1, WTAP, ICAM2, PTEN, AKR1B1,
KLF2, LOX, CSHL1, KCNN4, PRDX5, TYRO3, CCNB1, SCARB2, PTPRD, P4HB, ICAM3, PTPN12, CXCL1, SDC2, CCL3, SNX24, ANXA7, ROCK2, EDNRA, CXADR, PLCL1, TYMP, GBP1, FASLG, RNASEH2A,
ARHGAP35, HECA, PRKD1, CCL2, LAMP1, SIRT1, PROS1, ZMYND8, BMP2, PTK2, MIR221, ITGBL1, SOX18, LRPAP1, MARK3, ENO1, LTA, AKAP12, LPAR2, PLA2G10, CRK, PCNA, MAP1LC3B2, CYSLTR1, SRSF4,
F9, IFI6, PRDX2, NUDT6, EDN3, GCHFR, HSP90B1, OR10A4, FLT4, SLC25A16, DOHH, NOSTRIN, CD58, ADIPOR1, APOA1, RCAN1, AZU1, LEP, CCS, EML1, SUSD6, CDH2, MAP4, MAN1C1, ATF6,
IL13, DNAH8, SOCS3, CDC42EP1, NFKB2, FGFR2, NCKAP5, MIR146A, SERPINA4, ZC3H12C, DDIT3, RAB34, MFGE8, NOTCH4, C1QC, H2AX, DIABLO, CR1, CTNNB1, CCN3, SPP1, DDOST, IRF1, EPOR, FUT7,
MEOX2, EDN2, GDF15, PFN1, BMX, IFNB1, KLK1, ANTXR1, BIRC3, PTGDS, IMP3, CAST, DUSP4, ARF3, JUP, TGIF1, DPP4, TSC22D3, TRAF1, LAMA4, COL4A3, TRAF2, CCL20, RPA1, EPHB4,
CD46, TSPAN33, RAMP2, TFRC, ZNF444, IL2, TAGLN, PLCG1, F5, CALR, ENTPD2, ENOX1, TNFRSF6B, PTK2B, GSTA4, ARHGEF15, CD63, RAD9B, MIR21, SERPINF1, PCF11, STX1B, NKIRAS1, TAP1, KAT5,
BDKRB1, CTTN, NPPA, FPR2, CCR8, CD93, NBPF10, CARD17P, F11R, IL10, PPIG, ATG5, CD177, PAK1, PRPF19, PHACTR1, SERPINF2, AIFM1, ITGA3, CBS, COL4A1, RELB, ARHGEF2, GSTA3, GSTA2,
WNT2, CTNND1, CTSB, DUSP16, AOC3, GSTA1, MIF, VASH1, MDK, IL33R, GDF2, DDA1, SIRT6, TGM2, TLR3, FADD, CCR4, CCR3, CDK6, CFL1, GRB2, ATP2C2, TNFSF4, CCN6, DDX46,
PKN1, PLA2G2A, MIR210, MAN1A2, CDCA8, OGT, PPM1B, KLF4, BTN2A1, DUSP5, KCNG2, AGO2, MMP10, STAB1, CALCA, UGCG, EPHA2, NR3C1, TRIB3, LYVE1, FARSB, PML, RECK, FBLN7, BDKRB2,
MAP2K4, IL32, IGFBP7, THPO, TRPC1, MAP1LC3B, IRAK1, SMAD2, MAPK11, CSN3, HDAC5, FUT6, TPM1, ZNF71, SEPTIN11, MYD88, CDKN1B, TGFBR2, TFAM, EEA1, GCLM, CCR5, KCTD13, CHST4, THRAP3,
IGF1R, ANXA8, NFAT5, HOXC9, RET, AGTR2, ANGPTL4, INSR, PROX1, CLDN7, SERPINA5, FARS2, EIF4EBP1, ARHGEF12, RAB30, ZNF580, GATA2, PTPA, H4C5, H4C3, H4C8, H4C2, H4C6, H4C1, H4C9,
H4C4, H4C12, H4C15, H4C11, H4C14, CD47, LGALS1, EPHB2, TRADD, PTS, GPER1, H4C13, H4C16, AHR, ITGB8, PPP6C, ABCD2, TMBIM4, MAPK7, ADORA2B, LTBR, ITGB6, CYP1A1, HEY2, SRGN

Set: umbilical vein endothelial cell
